progressive myoclonus epilepsy 1B
Xenopus tropicalis, Alliance of Genome Resources disease annotations

An Unverricht-Lundborg syndrome that has material basis in homozygous or compound heterozygous mutation in the PRICKLE1 gene on chromosome 12q12.

Identifier: DOID:0111448
Synonyms: Epilepsy, progressive myoclonic 1B; EPM1B; Pme with Ataxia; PRICKLE1-RELATED CONDITION; PRICKLE1-related progressive myoclonic epilepsy with ataxia; PRICKLE1-related progressive myoclonus epilepsy with ataxia
Parent terms: is a autosomal recessive disease; is a Unverricht-Lundborg syndrome; is a Ataxia
Evidence codes: IEA electronic annotation

Associated genes (1):
- prickle1 (prickle planar cell polarity protein 1): implicated via orthology, IEA based on PRICKLE1 (Hsa), Prickle1 (Mmu)
